# regulation of synaptic vesicle exocytosis

Organism: Mus musculus
Source: Gene Ontology annotations
Aspect: biological process
Evidence codes: EXP inferred from experiment; IBA biological aspect of ancestor; IDA direct assay; IEA electronic annotation; IMP mutant phenotype; ISO sequence orthology; ISS sequence or structural similarity

Any process that modulates the frequency, rate or extent of synaptic vesicle exocytosis.

Genes annotated directly (36):
- Cacnb4 (calcium channel, voltage-dependent, beta 4 subunit): involved in, IDA (occurs in glutamatergic synapse; occurs in dorsal plus ventral thalamus) PMID:10322048; IMP (occurs in glutamatergic synapse; occurs in dorsal plus ventral thalamus) PMID:10322048
- Calm1 (calmodulin 1): involved in, IEA
- Calm2 (calmodulin 2): involved in, IEA
- Calm3 (calmodulin 3): involved in, IEA
- Cask (calcium/calmodulin dependent serine protein kinase): involved in, IDA (occurs in Schaffer collateral - CA1 synapse) PMID:17287346; IMP (occurs in Schaffer collateral - CA1 synapse) PMID:17287346
- Cspg5 (chondroitin sulfate proteoglycan 5): involved in, IDA (occurs in glutamatergic synapse; occurs in midbrain) PMID:15848802; IDA (occurs in GABA-ergic synapse; occurs in midbrain) PMID:15848802; IMP (occurs in glutamatergic synapse; occurs in midbrain) PMID:15848802; IMP (occurs in GABA-ergic synapse; occurs in midbrain) PMID:15848802
- Dtnbp1 (dystrobrevin binding protein 1): involved in, IDA (occurs in Schaffer collateral - CA1 synapse) PMID:18504299; IDA (occurs in glutamatergic synapse; occurs in hippocampal formation) PMID:18504299; IMP (occurs in Schaffer collateral - CA1 synapse) PMID:18504299; IMP (occurs in glutamatergic synapse; occurs in hippocampal formation) PMID:18504299; 1 more
- Dvl1 (dishevelled segment polarity protein 1): involved in, IDA (occurs in Schaffer collateral - CA1 synapse) PMID:26400647; IMP (occurs in Schaffer collateral - CA1 synapse) PMID:26400647
- Fbxl20 (F-box and leucine-rich repeat protein 20): involved in, IDA (occurs in Schaffer collateral - CA1 synapse) PMID:17803915; IMP (occurs in Schaffer collateral - CA1 synapse) PMID:17803915
- Fbxo45 (F-box protein 45): involved in, IDA (occurs in glutamatergic synapse; occurs in hippocampal formation) PMID:19996097; IMP (occurs in glutamatergic synapse; occurs in hippocampal formation) PMID:19996097
- Git1 (GIT ArfGAP 1): involved in, IDA (occurs in calyx of Held) PMID:26637799; IMP (occurs in calyx of Held) PMID:26637799
- Git2 (GIT ArfGAP 2): involved in, IDA (occurs in calyx of Held) PMID:26637799; IMP (occurs in calyx of Held) PMID:26637799
- Gpr151 (G protein-coupled receptor 151): involved in, EXP (occurs in cholinergic synapse; occurs in midbrain) PMID:32098843; IDA (occurs in cholinergic synapse; occurs in midbrain) PMID:32098843; IMP (occurs in cholinergic synapse; occurs in midbrain) PMID:32098843
- Kcnh1 (potassium voltage-gated channel, subfamily H (eag-related), member 1): involved in, IDA (occurs in parallel fiber to Purkinje cell synapse) PMID:25556795; IMP (occurs in parallel fiber to Purkinje cell synapse) PMID:25556795
- Lrrk2 (leucine-rich repeat kinase 2): involved in, IEA; ISO
- Npy (neuropeptide Y): involved in, ISO; IEA
- P2rx1 (purinergic receptor P2X, ligand-gated ion channel, 1): involved in, ISO; IEA
- P2ry1 (purinergic receptor P2Y, G-protein coupled 1): involved in, ISO; IEA
- Pfn2 (profilin 2): acts upstream of or within, IMP PMID:17541406
- Prepl (prolyl endopeptidase-like): involved in, ISS; ISO
- Prkca (protein kinase C, alpha): involved in, IDA (occurs in calyx of Held) PMID:21658591; IMP (occurs in calyx of Held) PMID:21658591; IEA
- Prkcb (protein kinase C, beta): involved in, IDA (occurs in calyx of Held) PMID:21658591; IMP (occurs in calyx of Held) PMID:21658591; IEA
- Prkcg (protein kinase C, gamma): involved in, IDA (occurs in calyx of Held) PMID:24794094; IMP (occurs in calyx of Held) PMID:24794094; IEA
- Rab5a (RAB5A, member RAS oncogene family): involved in, ISS (occurs in hippocampal neuron); IEA; ISO
- Rims3 (regulating synaptic membrane exocytosis 3): acts upstream of or within, ISO PMID:20452978 | involved in, IBA
- Rims4 (regulating synaptic membrane exocytosis 4): acts upstream of or within, ISO | involved in, ISS
- Slc4a8 (solute carrier family 4 (anion exchanger), member 8): involved in, EXP (occurs in glutamatergic synapse; occurs in hippocampal formation) PMID:21593314; IDA (occurs in glutamatergic synapse; occurs in hippocampal formation) PMID:21593314; IMP (occurs in glutamatergic synapse; occurs in hippocampal formation) PMID:21593314
- Snapin (SNAP-associated protein): involved in, IDA (occurs in cerebral cortex) PMID:19217378; IMP (occurs in cerebral cortex) PMID:19217378
- Stxbp5 (syntaxin binding protein 5 (tomosyn)): involved in, IDA (occurs in hippocampal mossy fiber to CA3 synapse) PMID:18936251; IMP (occurs in hippocampal mossy fiber to CA3 synapse) PMID:18936251
- Stxbp5l (syntaxin binding protein 5-like): involved in, EXP (occurs in neuromuscular junction) PMID:24744148; IDA (occurs in neuromuscular junction) PMID:24744148; IMP (occurs in neuromuscular junction) PMID:24744148
- Sv2b (synaptic vesicle glycoprotein 2b): involved in, IDA (occurs in retina) PMID:20620874; IMP (occurs in retina) PMID:20620874; IBA
- Sv2c (synaptic vesicle glycoprotein 2c): involved in, IDA (occurs in dopaminergic synapse; occurs in striatum) PMID:28246328; IMP (occurs in dopaminergic synapse; occurs in striatum) PMID:28246328; IBA
- Syn1 (synapsin I): involved in, IEA; ISO
- Syt1 (synaptotagmin I): involved in, IBA; ISO; IEA
- Vps18 (VPS18 CORVET/HOPS core subunit): involved in, IEA; ISO
- Wnt7a (WNT family member 7A): involved in, EXP (occurs in Schaffer collateral - CA1 synapse) PMID:26400647; IDA (occurs in Schaffer collateral - CA1 synapse) PMID:26400647; IMP (occurs in Schaffer collateral - CA1 synapse) PMID:26400647

Genes annotated directly: involved in, ISO (12):
- Npy1r (neuropeptide Y receptor Y1)
- Cacna1e (calcium channel, voltage-dependent, R type, alpha 1E subunit)
- P2ry4 (pyrimidinergic receptor P2Y, G-protein coupled, 4)
- Ncs1 (neuronal calcium sensor 1)
- Htr1b (5-hydroxytryptamine (serotonin) receptor 1B)
- P2ry2 (purinergic receptor P2Y, G-protein coupled 2)
- Tprg1l (transformation related protein 63 regulated 1 like)
- Rab3a (RAB3A, member RAS oncogene family)
- Snap29 (synaptosomal-associated protein 29)
- P2rx2 (purinergic receptor P2X, ligand-gated ion channel, 2)
- Ppfia2 (protein tyrosine phosphatase, receptor type, f polypeptide (PTPRF), interacting protein (liprin), alpha 2)
- Htr1d (5-hydroxytryptamine (serotonin) receptor 1D)

Genes annotated directly: involved in, IBA (6):
- Rims2 (regulating synaptic membrane exocytosis 2)
- Syt8 (synaptotagmin VIII)
- Syt2 (synaptotagmin II)
- Syt13 (synaptotagmin XIII)
- Syt5 (synaptotagmin V)
- Rims1 (regulating synaptic membrane exocytosis 1)

Further genes annotated to more specific terms (18):
- Braf (B-Raf proto-oncogene, serine/threonine kinase)
- Cacna1d (calcium channel, voltage-dependent, L type, alpha 1D subunit)
- Rab3gap1 (RAB3 GTPase activating protein subunit 1)
- Bcl2l1 (BCL2-like 1)
- Cdk5 (cyclin dependent kinase 5)
- Unc13b (unc-13 homolog B)
- Cacna1b (calcium channel, voltage-dependent, N type, alpha 1B subunit)
- Syt4 (synaptotagmin IV)
- Dnm1l (dynamin 1-like)
- Nlgn1 (neuroligin 1)
- Fmr1 (fragile X messenger ribonucleoprotein 1)
- Atp2a2 (ATPase, Ca++ transporting, cardiac muscle, slow twitch 2)
- Rap1a (Rap1a member of RAS oncogene family)
- Ppp3ca (protein phosphatase 3, catalytic subunit, alpha isoform)
- Rab11b (RAB11B, member RAS oncogene family)
- Cadps (Ca2+-dependent secretion activator)
- Rap1b (RAS related protein 1b)
- P2rx7 (purinergic receptor P2X, ligand-gated ion channel, 7)

Identifier: GO:2000300
Parent terms: is a regulation of neurotransmitter secretion; is a regulation of regulated secretory pathway
Regulates: regulates synaptic vesicle exocytosis
Child terms with annotated genes: regulation of calcium ion-dependent exocytosis of neurotransmitter (11); negative regulation of synaptic vesicle exocytosis (6); positive regulation of synaptic vesicle exocytosis (8)
